GO term: hexose transmembrane transport
Species: Homo sapiens
Database: Gene Ontology annotations
Description: The process in which hexose is transported across a membrane. Hexoses are aldoses with a chain of six carbon atoms in the molecule.
Identifier: GO:0008645
Parent terms: is a monosaccharide transmembrane transport
Child terms with annotated genes: fructose transmembrane transport (9); fucose transmembrane transport (3); galactose transmembrane transport (5); mannose transmembrane transport (1); hexose import across plasma membrane (23); D-glucose transmembrane transport (30)
Aspect: biological process
Evidence codes: IEA electronic annotation; TAS traceable author statement

Genes annotated directly (4):
- SLC5A11 (solute carrier family 5 member 11): involved in, IEA
- SLC2A12 (solute carrier family 2 member 12): involved in, TAS; IEA
- A0ABB0MV19: involved in, IEA
- SLC45A2 (solute carrier family 45 member 2): involved in, IEA

Genes annotated directly: involved in, TAS (11):
SLC2A9, SLC50A1, SLC2A7, SLC2A10, SLC5A10, SLC5A2, SLC2A8, SLC2A6, SLC45A3, SLC5A9, SLC2A11

Further genes annotated to more specific terms (23):
SLC5A3 SLC5A1 SLC45A1 SLC26A5 SLC5A4 DHRS7C SLC27A1 TRARG1 SLC2A2 SLC2A3 SLC2A14 RAB4B ACACB SLC60A2 SLC2A5 PPARD SLC27A4 ZDHHC7 SLC2A1 PPBP SLC2A4 PDZK1IP1 HNF1A
